Organism: Homo sapiens
Source: Harmonizome dataset CTD Gene-Disease Associations
Set type: disease
Association: gene-disease associations by manual literature curation
Measurement: association by literature curation

Genes (83):
CLDN7, SYNPO2, ABO, ATAD5, WNT4, MIR376C, RSPO1, GPX6, CTSL, EPO, GFRA1, GSTP1, NKAIN1, C1QA, MGMT, IGFBP4, BUB3, TOP2A, ALDH1A1, KDM4B, ABCG2, CCAR1, CITED2, MAPK14, CD274,
BSCL2, NFATC3, CA12, TFAP2A, FCGR2A, PPIB, BIRC2, STK39, RRM2, CASP7, COL4A2, TRIM2, CHI3L1, SRGN, RBPMS, IL1RN, HSPA1B, SGK1, RRM2B, F3, ERBB2, MELK, ACKR3, BTG3, GSTM1,
C3, CD14, LMCD1, BCL2, MT1E, PCNA, CTSD, FAS, PSAP, GAMT, AXL, ATP7A, ATF5, BIRC3, FHL1, VCAN, CASP9, TAP1, EDA2R, EGFR, TYMP, KLF2, CFD, BCL2L12, SCUBE2,
BAD, EPCAM, CLU, VIM, CFB, NME1, FASLG, EMP1

Gene list: Ovarian epithelial cancer
Link: http://ctdbase.org/detail.go?type=disease&acc=MESH:C538090
